# FGFR1c and Klotho ligand binding and activation

Organism: Rattus norvegicus
Source: Reactome, Enrichment Map gene sets
Note: members projected from human orthologs

Genes (3):
Kl, Fgfr1, Fgf23

Identifier: 10184885
